Gene list: shares
Species: Homo sapiens
Database: Harmonizome dataset GeneRIF Biological Term Annotations
Set type: biological term
Association: gene-biological term associations from literature-supported statements describing functions of genes
Measurement: association by literature curation

Genes (123):
- RIGI (RNA sensor RIG-I)
- UGT2A3 (UDP glucuronosyltransferase family 2 member A3)
- LPAR4 (lysophosphatidic acid receptor 4)
- SLC30A9 (solute carrier family 30 member 9)
- TSC22D4 (TSC22 domain family member 4)
- SLC28A3 (solute carrier family 28 member 3)
- STING1 (stimulator of interferon response cGAMP interactor 1)
- FASLG (Fas ligand)
- IAPP (islet amyloid polypeptide)
- SIRT1 (sirtuin 1)
- CBFA2T3 (CBFA2/RUNX1 partner transcriptional co-repressor 3)
- ENDOG (endonuclease G)
- TKT (transketolase)
- ROBO3 (roundabout guidance receptor 3)
- FRA6E (fragile site, aphidicolin type, common, fra(6)(q26))
- DHFR2 (dihydrofolate reductase 2)
- SOD1 (superoxide dismutase 1)
- TKTL1 (transketolase like 1)
- FIS1 (fission, mitochondrial 1)
- CUX1 (cut like homeobox 1)
- PTK2 (protein tyrosine kinase 2)
- TLN1 (talin 1)
- RACK1 (receptor for activated C kinase 1)
- UGT2A1 (UDP glucuronosyltransferase family 2 member A1 complex locus)
- TLR6 (toll like receptor 6)
- ERCC3 (ERCC excision repair 3, TFIIH core complex helicase subunit)
- CFHR5 (complement factor H related 5)
- GATA3 (GATA binding protein 3)
- IFT80 (intraflagellar transport 80)
- SLC4A1 (solute carrier family 4 member 1 (Diego blood group))
- HLA-DRB1 (major histocompatibility complex, class II, DR beta 1)
- ARL5B (ARF like GTPase 5B)
- RECQL4 (RecQ like helicase 4)
- DHX35 (DEAH-box helicase 35)
- ITGAM (integrin subunit alpha M)
- THG1L (tRNA-histidine guanylyltransferase 1 like)
- CASP8 (caspase 8)
- TLR1 (toll like receptor 1)
- NTRK1 (neurotrophic receptor tyrosine kinase 1)
- TNF (tumor necrosis factor)
- CD1B (CD1b molecule)
- SAT2 (spermidine/spermine N1-acetyltransferase family member 2)
- UGT2A2 (UDP glucuronosyltransferase family 2 member A2)
- HLA-A (major histocompatibility complex, class I, A)
- HSPA9 (heat shock protein family A (Hsp70) member 9)
- SNX12 (sorting nexin 12)
- DNLZ (DNL-type zinc finger)
- RAC3 (Rac family small GTPase 3)
- DOCK1 (dedicator of cytokinesis 1)
- MGLL (monoglyceride lipase)
- AR (androgen receptor)
- BANP (BTG3 associated nuclear protein)
- POLG (DNA polymerase gamma, catalytic subunit)
- TP53 (tumor protein p53)
- DLC1 (DLC1 Rho GTPase activating protein)
- IL1B (interleukin 1 beta)
- BACE1 (beta-secretase 1)
- GOLGB1 (golgin B1)
- NUDCD2 (NudC domain containing 2)
- STAMBP (STAM binding protein)
- NUP58 (nucleoporin 58)
- ITGB2 (integrin subunit beta 2)
- PDIA3 (protein disulfide isomerase family A member 3)
- RASSF1 (Ras association domain family member 1)
- MAPK10 (mitogen-activated protein kinase 10)
- HIF1A (hypoxia inducible factor 1 subunit alpha)
- MAPK8 (mitogen-activated protein kinase 8)
- MTMR2 (myotubularin related protein 2)
- HTT (huntingtin)
- PTPRN2 (protein tyrosine phosphatase receptor type N2)
- HGD (homogentisate 1,2-dioxygenase)
- ZBTB47 (zinc finger and BTB domain containing 47)
- STAM (signal transducing adaptor molecule)
- BBS2 (Bardet-Biedl syndrome 2)
- IFT20 (intraflagellar transport 20)
- MTMR3 (myotubularin related protein 3)
- LSR (lipolysis stimulated lipoprotein receptor)
- EME1 (essential meiotic structure-specific endonuclease 1)
- ZDHHC17 (zDHHC palmitoyltransferase 17)
- GJC3 (gap junction protein gamma 3)
- IFIT5 (interferon induced protein with tetratricopeptide repeats 5)
- TICAM1 (TIR domain containing adaptor molecule 1)
- RAVER1 (ribonucleoprotein, PTB binding 1)
- POU2AF1 (POU class 2 homeobox associating factor 1)
- MUS81 (MUS81 structure-specific endonuclease subunit)
- PIGR (polymeric immunoglobulin receptor)
- SERPINF1 (serpin family F member 1)
- MCMBP (minichromosome maintenance complex binding protein)
- NEWENTRY
- CASP2 (caspase 2)
- CPNE1 (copine 1)
- ADIPOQ (adiponectin, C1Q and collagen domain containing)
- MCM4 (minichromosome maintenance complex component 4)
- NEK8 (NIMA related kinase 8)
- IFNGR1 (interferon gamma receptor 1)
- JAG2 (jagged canonical Notch ligand 2)
- SYT10 (synaptotagmin 10)
- KCNJ8 (potassium inwardly rectifying channel subfamily J member 8)
- CTNNA3 (catenin alpha 3)
- BSPH1 (binder of sperm protein homolog 1)
- EGFR (epidermal growth factor receptor)
- LACRT (lacritin)
- ASIC5 (acid sensing ion channel subunit family member 5)
- RPS2 (ribosomal protein S2)
- TNFRSF13B (TNF receptor superfamily member 13B)
- TNFSF15 (TNF superfamily member 15)
- BARD1 (BRCA1 associated RING domain 1)
- RBM12 (RNA binding motif protein 12)
- LGI1 (leucine rich glioma inactivated 1)
- PTPN13 (protein tyrosine phosphatase non-receptor type 13)
- SAT1 (spermidine/spermine N1-acetyltransferase 1)
- PAFAH1B1 (platelet activating factor acetylhydrolase 1b regulatory subunit 1)
- SLC28A1 (solute carrier family 28 member 1)
- RAP1A (RAP1A, member of RAS oncogene family)
- USP8 (ubiquitin specific peptidase 8)
- NUP153 (nucleoporin 153)
- JAG1 (jagged canonical Notch ligand 1)
- ABCC9 (ATP binding cassette subfamily C member 9)
- SF1 (splicing factor 1)
- HLA-B (major histocompatibility complex, class I, B)
- BBS1 (Bardet-Biedl syndrome 1)
- SLC28A2 (solute carrier family 28 member 2)
- AIFM3 (AIF family member 3)
